NEDD8 ligase activity
Gallus gallus, Gene Ontology annotations

Catalysis of the transfer of NEDD8 to a substrate protein via the reaction X-NEDD8 + S = X + S-NEDD8, where X is either an E2 or E3 enzyme, the X-NEDD8 linkage is a thioester bond, and the S-NEDD8 linkage is an isopeptide bond between the C-terminal amino acid of NEDD8 and the epsilon-amino group of lysine residues in the substrate.

Identifier: GO:0061663
Parent terms: is a NEDD8 transferase activity; is a ubiquitin-like protein ligase activity
Aspect: molecular function
Evidence codes: IEA electronic annotation

Genes annotated directly (3):
- RNF7 (ring finger protein 7): enables, IEA
- MDM2 (MDM2 proto-oncogene): enables, IEA
- RBX1 (ring-box 1): enables, IEA
